Ethylene Glycol
Homo sapiens, Harmonizome dataset CTD Gene-Chemical Interactions

Link: http://ctdbase.org/detail.go?type=chem&acc=D019855
Set type: chemical
Association: gene-chemical associations by manual literature curation
Measurement: association by literature curation

Genes (13):
ADH1B, CAT, CCL5, IL6, SPP1, CCL2, ADH1C, VNN1, NFKB1, ADH1A, GH1, ADH4, ADH7
